# xeroderma pigmentosum group A

Organism: Homo sapiens
Source: Rat Genome Database disease ontology annotations
Evidence codes: IAGP association of genotype and phenotype; ISS sequence or structural similarity

A xeroderma pigmentosum characterized by involvement of the central and peripheral nervous systems in addition to cutaneous lesions that has material basis in caused by homozygous or compound heterozygous mutation in the XPA gene on chromosome 9q22.

Genes annotated directly (2):
- XPA (XPA, DNA damage recognition and repair factor): IAGP from ClinVar; IAGP from OMIM; IAGP from ClinVar PMID:10408173; 16 more
- XPC (XPC complex subunit, DNA damage recognition and repair factor): IAGP from ClinVar PMID:12177305; IAGP from ClinVar PMID:18414213; IAGP from ClinVar PMID:25741868; 1 more

Identifier: DOID:0110843
Synonyms: xeroderma pigmentosum 1; xeroderma pigmentosum complementation group A; xeroderma pigmentosum I; XP1; XPA; XPA-RELATED CONDITION
Parent terms: is a xeroderma pigmentosum
